# negative regulation of high-density lipoprotein particle clearance

Organism: Gallus gallus
Source: Gene Ontology annotations
Aspect: biological process
Evidence codes: IBA biological aspect of ancestor

Any process that decreases the rate, frequency or extent of high-density lipoprotein particle clearance. High-density lipoprotein particle clearance is the process in which a high-density lipoprotein particle is removed from the blood via receptor-mediated endocytosis and its constituent parts degraded.

Genes annotated directly (1):
- APOC3 (apolipoprotein C3): involved in, IBA

Identifier: GO:0010987
Parent terms: is a regulation of high-density lipoprotein particle clearance; is a negative regulation of lipoprotein particle clearance
Regulates: negatively regulates high-density lipoprotein particle clearance
